# postsynapse organization

Organism: Homo sapiens
Source: Harmonizome dataset SynGO Synaptic Gene Annotations
Set type: biological term
Association: gene-biological terms associations from curated gene annotations
Measurement: association by literature curation

Genes (20):
- ABI2 (abl interactor 2)
- ACTR3 (actin related protein 3)
- ADAM10 (ADAM metallopeptidase domain 10)
- ARHGAP39 (Rho GTPase activating protein 39)
- CD44 (CD44 molecule (IN blood group))
- CNKSR2 (connector enhancer of kinase suppressor of Ras 2)
- DLG5 (discs large MAGUK scaffold protein 5)
- DVL1 (dishevelled segment polarity protein 1)
- FZD9 (frizzled class receptor 9)
- HIP1R (huntingtin interacting protein 1 related)
- IQSEC3 (IQ motif and Sec7 domain ArfGEF 3)
- ITGA3 (integrin subunit alpha 3)
- LAMA5 (laminin subunit alpha 5)
- NELL1 (neural EGFL like 1)
- SEPTIN7 (septin 7)
- SPTBN2 (spectrin beta, non-erythrocytic 2)
- STK38 (serine/threonine kinase 38)
- STK38L (serine/threonine kinase 38 like)
- WASF2 (WASP family member 2)
- WASL (WASP like actin nucleation promoting factor)
